hydroxypyruvate reductase activity (GO:0016618)
Homo sapiens, miEAA, GO Annotations indirect mature

microRNAs (2):
hsa-miR-1180-3p, hsa-miR-92b-3p
